ESR2 (estrogen receptor 2)
Homo sapiens, LncTarD

Positively regulated targets (1):
- MALAT1 (metastasis associated lung adenocarcinoma transcript 1): Non-small cell lung cancer, transcriptional regulation, angiogenesis(+);cell invasion(+); PMID 30250297
